AGELADINE A
Homo sapiens, Probes & Drugs

Targets (5):
- CSNK1A1 (casein kinase 1 alpha 1): biochemical pActivity 4.3
- DYRK1A (dual specificity tyrosine phosphorylation regulated kinase 1A): biochemical pActivity 4.52
- MMP12 (matrix metallopeptidase 12): biochemical pActivity 5.44
- MMP2 (matrix metallopeptidase 2): biochemical pActivity 5.77
- PIM1 (Pim-1 proto-oncogene, serine/threonine kinase): biochemical pActivity 5.0
